# MAF1 (MAF1 negative regulator of RNA polymerase III)

Organism: Homo sapiens
Source: TransmiR v3, ChIP-seq

Level 1: binding at a predicted promoter (20):
- hsa-mir-10396a
- hsa-mir-10396b
- hsa-mir-10401
- hsa-mir-12136
- hsa-mir-1302-10
- hsa-mir-153-1
- hsa-mir-3648-1
- hsa-mir-3648-2
- hsa-mir-4521
- hsa-mir-4638
- hsa-mir-4793
- hsa-mir-6724-1
- hsa-mir-6724-2
- hsa-mir-6724-3
- hsa-mir-6724-4
- hsa-mir-6779
- hsa-mir-6859-2
- hsa-mir-7-3
- hsa-mir-760
- hsa-mir-8078

Level 2: binding at a promoter supported by high-throughput data (7):
- hsa-mir-1253
- hsa-mir-30c-1
- hsa-mir-30e
- hsa-mir-4485
- hsa-mir-6766
- hsa-mir-6859-3
- hsa-mir-762
